GOMF_CAMP_DEPENDENT_PROTEIN_KINASE_ACTIVITY
Homo sapiens, MSigDB 2026.2.Hs, GO molecular function

cAMP-dependent protein kinase activity

Exact source: GO:0004691

Members (6):
- PRKACB (protein kinase cAMP-activated catalytic subunit beta)
- PRKACA (protein kinase cAMP-activated catalytic subunit alpha)
- PRKX (protein kinase cAMP-dependent X-linked catalytic subunit)
- PRKAA1 (protein kinase AMP-activated catalytic subunit alpha 1)
- PRKAG1 (protein kinase AMP-activated non-catalytic subunit gamma 1)
- PRKACG (protein kinase cAMP-activated catalytic subunit gamma)
